CODAS syndrome
Xenopus laevis, Alliance of Genome Resources disease annotations

A syndrome characterized by developmental delay, and cerebral, ocular, dental, auricular, and skeletal anomalies that has material basis in homozygous or compound heterozygous mutation in LONP1 on 19p13.3.

Identifier: DOID:0111274
Synonyms: cerebral, ocular, dental, auricular, and skeletal anomalies syndrome; cerebral, ocular, dental, auricular, and skeletal syndrome; cerebral, ocular, dental, auricular, skeletal anomalies syndrome; cerebro-oculo-dento-auriculo-skeletal syndrome; LONP1-RELATED CONDITION
Parent terms: is a autosomal recessive disease; is a syndrome; is a osteochondrodysplasia; is a Congenital Hip Dislocation; is a Growth Disorders; is a Eye Abnormalities; is a Craniofacial Abnormalities; is a Tooth Abnormalities
Evidence codes: IEA electronic annotation

Associated genes (1):
- lonp1.L (lon peptidase 1, mitochondrial L homeolog): implicated via orthology, IEA based on LONP1 (Hsa)
